Organism: Homo sapiens
Source: Harmonizome dataset GO Biological Process Annotations 2023
Set type: biological process
Association: gene-biological process associations from curated gene annotations
Measurement: association by literature curation

Genes (20):
- CHP2 (calcineurin like EF-hand protein 2)
- PTBP1 (polypyrimidine tract binding protein 1)
- PPP3CB (protein phosphatase 3 catalytic subunit beta)
- AKAP6 (A-kinase anchoring protein 6)
- SPPL3 (signal peptide peptidase like 3)
- PPP3R2 (protein phosphatase 3 regulatory subunit B, beta)
- PPP3CA (protein phosphatase 3 catalytic subunit alpha)
- PPP3R1 (protein phosphatase 3 regulatory subunit B, alpha)
- CAMTA1 (calmodulin binding transcription activator 1)
- LMCD1 (LIM and cysteine rich domains 1)
- CIB1 (calcium and integrin binding 1)
- LACRT (lacritin)
- TNF (tumor necrosis factor)
- STIMATE (STIM activating enhancer)
- C10orf71 (chromosome 10 open reading frame 71)
- CHERP (calcium homeostasis endoplasmic reticulum protein)
- PPP3CC (protein phosphatase 3 catalytic subunit gamma)
- AKAP5 (A-kinase anchoring protein 5)
- IGF1 (insulin like growth factor 1)
- SLC9A1 (solute carrier family 9 member A1)

Set: positive regulation of calcineurin-mediated signaling
Link: http://amigo.geneontology.org/amigo/term/GO_0106058
